Organism: Drosophila melanogaster
Source: ChIP-Atlas target genes
Method: ChIP-seq peaks within 1 kb of the transcription start site, averaged over public experiments; at most 1,000 genes are listed

Genes ranked by mean peak score (563):
ORY, CG43798, Muc26B, Muc30E, en, how, Kpc1, CG42542, SteXh:CG42398, CG3894, CG12848, chn, trh, r2d2, fl(2)d, Herp, CG13339, l(3)80Fg, Cp190, CG4338, Srg3, Ubi-p63E, Cpsf160, Asx, Ste12DOR,
spas, smid, SMSr, Miro, Ire1, Mrm2, CG43711, Ste:CG33247, Ste:CG33237, PolQ, Taf7, EMC1, puc, ph-p, nocte, Mettl2, Pss, ebi, croc, Ste:CG33236, KLHL18, GCC185, Nubp2, CG2889, Bgb,
AP-2alpha, mbc, Nup98-96, Dr, CG8814, Ifrd1, CG10098, CAP, Alh, rdog, mRpL11, Vsx2, Vps2, Son, Rtnl1, Kap-alpha3, HtrA2, Exo84, SrpRbeta, CG6511, CG32022, yem, VhaPPA1-1, TppII, Tat,
Shc, SLIRP2, RpS5a, RpL32, PNPase, ND-MWFE, Mkk4, MED7, Gprk2, Ctl2, CrebB, Chchd2, Cap-H2, CG7943, Pyroxd1, His1:CG33813, His1:CG31617, CG10747, salm, rux, klar, jigr1, eca, eIF3c, car,
ben, Polr2H, Naus, MCTS1, Grip84, Drat, CG8892, CG34126, CG32939, CG1965, CG18542, CG11247, CG1105, CCHa1-R, BORCS6, AGO2, Girdin, MnM, shn, pad, mor, lola, l(3)73Ah, hid, dac,
bigmax, Vps36, Tnpo, Sox14, Sf3b6, SF2, RpL18A, Rme-8, Ptx1, Mms19, MESR4, Liprin-beta, Kat60, Hmu, Hel89B, GluProRS, CNBP, CG9849, CG8578, CG6565, Bdp1, ArgRS, AP-1sigma, Sgs1, Ste:CG33243,
Ste:CG33239, tefu, step, ssh, rngo, oc, mxc, fra, disco, cold, abs, Vps33B, RanGAP, Prosalpha6, Npc1a, Nmnat, Larp7, Ipk2, Ino80, Hsc70-4, Hs2st, Hcs, HDAC3, Fur1, ERR,
Aptx, CG45100, CG15118, CG15111, CG14641, CG1416, Cdc50, Atg18a, His4:CG33909, His4:CG33905, His4:CG33903, His4:CG33901, His4:CG33889, His4:CG33887, His4:CG33885, His4:CG33883, His4:CG31611, His3:CG33866, His3:CG33863, His3:CG33860, His3:CG33857, His3:CG33854, His3:CG33851, His3:CG33848, His3:CG33845,
His3:CG33842, His3:CG33839, His3:CG33836, His3:CG33833, His3:CG33830, His3:CG33827, His3:CG33824, His3:CG33821, His3:CG33818, His3:CG33815, His3:CG33812, His3:CG33809, His3:CG33806, His3:CG33803, His3:CG31613, tank, ss, retm, nesd, mAcon1, gammaTub23C, frj, RabGGTb, barc, aurA,
Taf13, Sbat, Rrp1, Prx6a, Pp1-87B, Pde11, PTPMT1, NANS, Lap1, Hrd3, CG43346, CG43345, CG3281, CG15160, CG12194, Aef1, Agps, Cyp28d2, Ste:CG33245, Ste:CG33244, unc-4, pre-mod(mdg4)-Y, pre-mod(mdg4)-X, pre-mod(mdg4)-W, pre-mod(mdg4)-V,
pre-mod(mdg4)-U, pre-mod(mdg4)-E, pre-mod(mdg4)-C, pre-mod(mdg4)-AE, pre-mod(mdg4)-AD, pre-mod(mdg4)-AB, l(3)04053, hth, grn, for, elm, dome, Ubqn, Sfmbt, SMC5, RasGAP1, Ptpa, Pgm1, MED27, H15, Fbl6, FBXO11, CRIF, CG9662, CG7369,
CG5439, CG43925, CG32163, CG15412, CG13029, Vps45, CG9393, wde, wake, sktl, mi, mRpS23, lok, insc, beat-IIa, barr, Ugt316A1, Tango6, Sfxn2, RabX1, PIG-F, Nmda1, Nak, Lon, CenG1A,
CG8507, CG42671, CG12945, CG12935, AspRS, vir, Ice1, heph, Ste:CG33238, ova, mth, lilli, lace, gry, eEF1delta, conv, Txl, Sps1, SCCRO4, S6KL, RhoGAP16F, Ptpmeg, Pex23, Pdrg1, Pal1,
NTPase, ND-51, Mef2, Ilp6, Cka, Unc50, CG8043, CG7044, CG6961, CG5916, Mic26-27, Tbc1d22, lncRNA:CR43337, CG32276, CG1582, CG15208, CG13994, CG11755, CG10576, Atg13, SMC2, Ercc1, ninaG, Muc68E, Sptz,
unc-5, temp, row, numb, mRpL37, mRpL34, lig, l(3)psg2, l(3)05822, l(2)gd1, jvl, garz, eff, eIF4G2, aph-1, aay, Vsp37A, Trap1, Spec2, Snx21, SK, RtGEF, Rpn5, RpL13A, Reps,
Rbp1, Pis, Mtl, MagR, La, Hat1, HBS1, Fmr1, Dlc90F, Dg, CG8841, Hap40, CG5611, CG33111, CG3071, Dph4, CG17977, CG17065, spdi, CG13365, CG12379, CG12025, Bap170, wmd, rept,
prod, p24-2, oaf, nej, mRpL21, levy, dpa, didum, deltaCOP, bic, Usp47, Unc-115b, Uba1, Ssl1, Slh, ScpX, Sans, SCCRO3, RpS20, RpS14a, Rcc1, Rassf, PRAS40, Nuak, HGTX,
DnaJ-1, CtsB, Chro, CenB1A, CG31523, CG17597, CG17574, CG17271, amrt, Dhdds, AP-1gamma, His4:CG33907, pzg, pds5, msl-1, mRpS10, lqfR, caup, ZnT86D, TAF1C-like, Sec5, RpL26, Piezo, PIG-C, Mppe,
MICU3, MESK2, M6, Idh3a, Glg1, Eip75B, Cyt-b5, Cog3, CoRest, CG6610, Ddrgk1, Dpm2, CG3902, CG3857, CG3587, CG32532, CG15628, CG13850, CG13295, CG12974, CG12016, CG11857, CG10336, Art3, Acbp1,
CG9799, His4:CG33881, His4:CG33879, His4:CG33877, His4:CG33869, Ccz1, qm, eIF4E1, eIF3m, coro, cl, U4-U6-60K, Srp19, Src64B, SmD1, RpL5, Ptp69D, Pp1-Y1, Nost, NiPp1, Myo31DF, MFS15, IKKbeta, HDAC1, Fibp,
Ets98B, Deaf1, CG8323, CG7564, CG7382, CG6805, CG6094, CG5013, CG17490, CG13901, CG13887, CG10628, Dus3, Act5C, Lpt, CG5339, Muc96D, spict, sds22, pen-2, eIF4A, chic, Sin1, Sac1, RhoU,
RanBPM, Psf1, Ote, Naxe, His4:CG33899, His4:CG33897, His4:CG33895, His4:CG33893, His4:CG33891, Gmd, Coa8, CG9467, CG8526, CG7156, CG5776, CG3792, CG17646, CG17385, CG14818, CG11151, Brf, 14-3-3epsilon, dup, SerRS, SRPK,
Pp2A-29B, Pgd, Mtp, CG17260, CG12093, Atg2, His4:CG33875, His4:CG33873, His4:CG33871, sdk, CG10274, Sec3, COX7B

Factor: tll (tailless)
